microRNA set: GO0006488 dolichol linked oligosaccharide biosynthetic process
Species: Mus musculus
Database: miEAA, miRWalk GO mature

microRNAs (8):
mmu-miR-136-5p, mmu-miR-15a-5p, mmu-miR-190a-5p, mmu-miR-24-3p, mmu-miR-26a-5p, mmu-miR-30e-5p, mmu-miR-34b-5p, mmu-miR-541-5p
